positive regulation of RNA polymerase II transcription preinitiation complex assembly (GO:0045899)
Homo sapiens, miEAA, GO Annotations indirect mature

microRNAs (129):
hsa-miR-106a-5p, hsa-miR-106b-5p, hsa-miR-10b-5p, hsa-miR-1207-5p, hsa-miR-1225-3p, hsa-miR-1228-3p, hsa-miR-1233-5p, hsa-miR-1247-3p, hsa-miR-1249-5p, hsa-miR-125a-5p, hsa-miR-125b-1-3p, hsa-miR-125b-5p, hsa-miR-1264, hsa-miR-1285-3p, hsa-miR-1296-3p, hsa-miR-149-3p, hsa-miR-150-3p, hsa-miR-150-5p, hsa-miR-151a-5p, hsa-miR-155-3p, hsa-miR-15a-5p, hsa-miR-16-5p, hsa-miR-17-5p, hsa-miR-185-5p, hsa-miR-18a-5p,
hsa-miR-1909-3p, hsa-miR-194-3p, hsa-miR-1972, hsa-miR-19a-3p, hsa-miR-19b-3p, hsa-miR-200a-3p, hsa-miR-20a-5p, hsa-miR-2110, hsa-miR-214-3p, hsa-miR-214-5p, hsa-miR-221-3p, hsa-miR-222-3p, hsa-miR-223-3p, hsa-miR-24-3p, hsa-miR-25-3p, hsa-miR-26a-1-3p, hsa-miR-26b-5p, hsa-miR-27a-3p, hsa-miR-28-3p, hsa-miR-28-5p, hsa-miR-300, hsa-miR-3065-5p, hsa-miR-30a-5p, hsa-miR-30b-5p, hsa-miR-30c-5p,
hsa-miR-30d-5p, hsa-miR-30e-5p, hsa-miR-3165, hsa-miR-324-5p, hsa-miR-330-3p, hsa-miR-34a-5p, hsa-miR-3529-3p, hsa-miR-375-3p, hsa-miR-377-3p, hsa-miR-4271, hsa-miR-4276, hsa-miR-4286, hsa-miR-4306, hsa-miR-4434, hsa-miR-4510, hsa-miR-4516, hsa-miR-4531, hsa-miR-454-3p, hsa-miR-4644, hsa-miR-4650-5p, hsa-miR-4651, hsa-miR-4682, hsa-miR-4697-3p, hsa-miR-4725-3p, hsa-miR-4728-5p,
hsa-miR-4736, hsa-miR-4763-3p, hsa-miR-4795-5p, hsa-miR-485-5p, hsa-miR-491-5p, hsa-miR-5003-5p, hsa-miR-504-5p, hsa-miR-505-5p, hsa-miR-513b-3p, hsa-miR-518c-3p, hsa-miR-5193, hsa-miR-5196-3p, hsa-miR-5197-5p, hsa-miR-5587-3p, hsa-miR-5693, hsa-miR-5702, hsa-miR-5703, hsa-miR-605-5p, hsa-miR-608, hsa-miR-612, hsa-miR-6127, hsa-miR-6129, hsa-miR-6130, hsa-miR-6133, hsa-miR-622,
hsa-miR-638, hsa-miR-660-3p, hsa-miR-663a, hsa-miR-6722-3p, hsa-miR-6731-5p, hsa-miR-6749-3p, hsa-miR-6751-5p, hsa-miR-6752-5p, hsa-miR-6756-5p, hsa-miR-6760-5p, hsa-miR-6766-5p, hsa-miR-6778-5p, hsa-miR-6780b-5p, hsa-miR-6785-5p, hsa-miR-6797-5p, hsa-miR-6803-5p, hsa-miR-6825-5p, hsa-miR-6835-5p, hsa-miR-6842-5p, hsa-miR-6880-5p, hsa-miR-6882-5p, hsa-miR-6883-5p, hsa-miR-7110-5p, hsa-miR-7150, hsa-miR-8071,
hsa-miR-8085, hsa-miR-92a-1-5p, hsa-miR-92a-2-5p, hsa-miR-937-5p
